autosomal recessive cutis laxa type IIB
Xenopus tropicalis, Alliance of Genome Resources disease annotations

A cutis laxa characterized by progeroid features that has material basis in homozygous or compound heterozygous mutation in the PYCR1 gene on chromosome 17q25.3.

Identifier: DOID:0070137
Synonyms: ARCL2B; ARCL2, progeroid type; autosomal recessive cutis laxa type 2B; cutis laxa with progeroid features
Parent terms: is a autosomal recessive cutis laxa type II classic type
Evidence codes: IEA electronic annotation

Associated genes (1):
- pycr1 (pyrroline-5-carboxylate reductase family, member 1): implicated via orthology, IEA based on PYCR1 (Hsa), pycr1a (Dre)
